PMC9160255-41467 2022 30710 MOESM5 ESM.xlsx-AR-targeted Enhancer Peaks anno-ENSEMBL AR
Homo sapiens, Enrichr library Rummagene transcription factors

Study: PMC9160255
Set type: gene sets mined from supplementary tables of open-access papers
Resource: https://rummagene.com/

Genes (254):
STON1-GTF2A1L, DAPK3, KDM6B, ITIH5, KCTD12, PICK1, DUSP8, AGR2, COL23A1, CD9, CTCFL, TFAP2C, CDK6, ZNF704, MAP10, CGA, FAM169A, CCDC112, SLC45A4, ITGAM, CYP11A1, RYBP, SLC29A4, CDADC1, GRM2,
USP6NL, ENPP5, CAMSAP1, KCNA4, KDR, RASEF, TRIM2, ZNF787, ZNF703, EPHA1, TTC39B, EFR3B, FAM170A, SERPINB9, PDGFA, SDR16C5, MICU2, FRZB, UTRN, CAMK2A, MYCL, KNG1, TMEM163, PTEN, RNF43,
FHIT, MYCLP1, NHSL3, CSNK1D, LHCGR, PLEKHA7, TRIB1, VSTM2L, ANKRD33B, SORBS1, ISX, INSM1, ATP11A, TMEM114, ENC1, EOMES, TGM7, CNTNAP5, DEGS2, WT1, NR2F2, TMEM63C, LMO7, TRPM1, ELAVL1,
INSIG2, ADRB1, RFX2, IRX4, ESYT2, PRUNE2, PIAS1, SMARCA2, RASD2, NDN, SYNDIG1, MYO5C, NPFFR1, PYROXD2, YBX3, EGLN3, GABRP, CCDC74B, HSF2BP, KLHL25, CELSR2, KRT10, CUX1, SAMD13, SETMAR,
FZD5, HGFAC, F3, NREP, HINT3, GPRIN3, UBL3, PBX1, SDC3, PARD3B, GRHL1, ATOH1, ATP9A, LRIG1, CALM1, IPCEF1, SYNJ2, DACT1, MYH10, BACH2, ARHGAP35, PPP4R2, PRKD1, CYP4B1, WDR41,
MEIS1, PTGER4, ACSL3, PRICKLE2, IRAK1BP1, NCOA2, CGNL1, MVB12B, LRRTM3, LPP, ODC1, ICOSLG, KRT17, LYZL4, KCNK9, ID2, ADO, KCNQ4, IYD, CCL25, LONRF2, ICA1L, TSPYL5, SRD5A3, GRHL3,
DNAH5, KCTD1, PLK5, HOMER1, EFHD2, PTPRU, INMT, TRIM71, TTC23L, SMOC2, DPP6, ARTN, ITGA1, PLEKHG1, TTR, CACNA2D2, ZNF444, PEBP1, LHX5, GALNT4, BCL9, ADARB1, NFIA, GCNT4, NAB1,
NFIB, BEND5, CPA5, MAML3, TCP11L2, CSMD3, ANO7, RBFOX1, PRR5L, KLK7, ANXA13, DCP2, NTF3, PRDM15, SERINC5, GJB2, ISM2, UXS1, PDE6A, FGF1, CTNNA1, DOK7, ZNF644, SETBP1, ISL1,
EPHA4, LCK, IL22RA1, DACT2, ADCY8, CLXN, DMBX1, NFAM1, TMEM161B, CCDC74A, STON1, SOBP, AXIN2, RGS12, TM4SF4, SIPA1L2, SSH1, CNPY1, SEZ6L, MEDAG, ARRB2, SFMBT2, POC1B-GALNT4, GRK5, GATA6,
NKAIN3, HLX, BRSK2, CSMD2, GALNT18, NRXN1, TC2N, ENTREP2, LRRTM2, CTNNB1, FZD7, KIF26B, EHD2, PAX6, PROC, TMPRSS7, GAL, USP9Y, MDGA1, EPM2AIP1, ECHDC3, SPON1, ZNF385B, MLLT10, SEMA3C,
SPATA13, TLE3, ANXA3, PARP12
